Relations of Homo sapiens BPIFB4 in MSigDB transcription factor motif sets, through Pathway Commons

BPIFB4 has its expression controlled by PAX4.